# alpha-methylacyl-CoA racemase deficiency

Organism: Drosophila melanogaster
Source: Alliance of Genome Resources disease annotations
Evidence codes: IEA electronic annotation

A peroxisomal disease that is characterized by retinitis pigmentosa resulting in progressive visual failure, learning difficulties, a peripheral neuropathy, and hypogonadism and that has material basis in homozygous mutation in the AMACR gene on chromosome 5p13.2-q11.1.

Associated genes (1):
- Amacr (Alpha-methylacyl-CoA racemase): implicated via orthology, IEA based on AMACR (Hsa), Amacr (Mmu)

Identifier: DOID:0060602
Synonyms: AMACRD; AMACR Deficiency
Parent terms: is a lipid metabolism disorder; is a nervous system disease; is a peroxisomal disease
